# VIPR2

Organism: Homo sapiens
Source: Enrichr library BioPlex 2017
Set type: proteins that physically interact with the named protein or belong to its complex
Resource: http://bioplex.hms.harvard.edu/

Genes (92):
SYNGR2, ATP5F1B, FAM241A, SLC35F1, NR2F2, SPG11, SERINC1, USP24, PDS5B, FAM241B, RABGAP1L, HMOX2, RINT1, ALG10, TUBGCP2, FIRRM, HACD2, SLC19A2, MAVS, FITM2, VPS18, SLC5A3, ORC5, BZW2, LNPK,
GPRC5C, SLC35F2, MTX1, AGPAT4, SURF4, GPHRA, C15orf61, SC5D, CDS1, XPO4, POMK, SETX, LMBRD2, CIP2A, COQ8B, XPO7, REEP4, DNAAF5, VPS8, SNX17, PGAP4, TMEM186, RAB21, BRAT1, ZW10,
FASTKD1, PLIN3, OTULIN, YIPF4, TMEM41A, CERS6, ALG8, DAD1, TNPO3, ELOVL2, FASTKD4, MT-ND4, SLC39A1, NOP9, CERS5, TMEM164, PDS5A, HSDL1, ERMP1, YIPF3, SAAL1, EBP, CERS2, OPA1, CMTM4,
RABGAP1, MTOR, VEZT, EVI5L, CYP2S1, GLMN, DYM, PIGN, ADCK1, TMEM245, ECSIT, CXCR4, AIG1, BTAF1, LGALS1, HEATR3, ATP5F1A
